Organism: Mus musculus
Source: Enrichr library Allen Brain Atlas
Set type: genes expressed above or below the brain average in a brain structure
Resource: http://www.brain-map.org/

Up-regulated or higher (301):
Aasdhppt, Acly, Acp6, Acrbp, Adam2, Adamts10, ADH1C, Aicda, Akr1b1, Aldoc, Amtn, Ankrd24, Ankrd55, Antkmt, Anxa2, Ap2m1, Ap3m1, Apeh, Apoo, Arhgap12, Arhgdig, Ascc1, Ascl1, Asl, Asnsd1,
Aspscr1, Atf5, Atg5, Atg9b, Atp8a2, Bbs4, Bcat1, Bicd1, Bnipl, C11ORF94, C17ORF80, C1ORF189, C1ql2, Cacng1, Cacybp, Carmil3, Cartpt, Castor2, Ccdc78, Ccne1, Cd72, Cd99l2, Cdh22, Cdhr2, Cdhr4,
Cdr2l, Cert1, Chdh, Chodl, Chpf2, Clcn5, Col4a2, Colgalt1, Corin, Cox4i1, Cpsf1, Crat, Cryba2, Cthrc1, Cubn, Cyp51, Ddc, Ddx39a, Dennd1b, Dgkq, Dap3, Dmp1, Dnttip1, Dync2h1, Ecel1,
Edil3, Elovl6, En1, Eogt, Epas1, Erp44, Esrrb, Etfb, Fam120b, Fam184a, Fam193a, Fam3c, Fam8a1, Fau, Fign, Foxa1, Foxf2, Foxj1, Frmd4a, Galc, Gatad1, Gch1, Gem, Gfra1, Ghsr,
Glb1, Gmps, Gns, Gpx5, Grem2, Gyg1, Hcrtr1, Hdac3, Hdac6, Helt, Hexd, Hspa4l, Hspb8, Hspe1, Htr1a, Iah1, Icmt, Idua, Ift88, Insig1, Iqcj, Isl1, Itfg1, Itsn2, Jkamp,
Kcnj14, Kcnk9, KIAA1024L, Kif3a, Klf11, Krtdap, Lamtor3, Lancl3, Lgals1, Lgals3bp, Lgmn, Lhx4, Limk2, Lims2, Lonp2, Lrrc24, Lrrc43, Lsr, Ltbp3, Bap1, Map2k3, Map4k2, Mark4, Mcam, Mcrip1,
Mon1b, Mrpl35, Mrpl54, Mxd1, Myom3, Nap1l3, NAT6, Ncaph2, Nek9, Nenf, Nova1, Nrbp1, Nsmaf, Nsun3, Nxph4, Oat, Orai1, Osbpl9, Pacrg, Padi4, Pak1ip1, Pak3, Patl2, Pawr, Pcbp4,
Pcdh11x, Pcdhac1, Pdcd2, Pdcd6, Pdcd6ip, Pdcl3, Pde3a, Pfkfb1, Pgrmc2, Phb1, Pip4p1, Plekhg4, Pmepa1, Pmvk, Poc1b, Popdc1, Postn, Ppargc1b, Ppip5k2, Ppl, Ppp1r16a, Ppp1r3d, Ppp1r3f, Pprc1, Ppt2,
Pptc7, Prkn, Prox2, Psmb1, Psme1, Ptchd1, Tns1, Rab11a, Rab9, Rassf8, Rb1cc1, Rbm4, Rbpj, Rcan3, Recql5, Rest, Ret, Rfx7, Rhbdd2, Rimklb, Rit2, Ropn1l, Rps17, Rragb, Sav1,
Cd36, Scgb3a2, Scrib, Sdf2, Sell, Sema3d, Sema6c, Setx, Sfn, Sh2d7, Sirt4, Slc10a4, Slc13a2, Slc17a8, Slc18a2, Slc18a3, Slc35e3, Slc35f3, Slc39a13, Slc5a7, Slc6a4, Snapc1, Snrpd2, Snx6, Socs3,
Spin4, Spint2, Ss18, Stard10, Stx3, Supv3l1, Susd2, Sync, Tardbp, Th, Tle2, Tm4sf20, Tmem126a, Tmem192, Tmem39a, Tmx3, Tph2, Trappc4, Trappc5, Trmt112, Trp53, Tspan12, Tspan6, Ttc39a, Ttc39b,
Tubgcp3, Txn1, Ubap2, Ucn, Ugdh, Use1, Vapb, Vat1, Vps18, Vps33b, Vwa5b2, Wnk1, Wwp2, Xbp1, Xcr1, Xrcc3, Yars2, Zbtb2, Zbtb7b, Zcchc17, Zfp2, Zfp521, Zfp652, Zmat3, ZNF454,
ZNF665

Down-regulated or lower (300):
A3galt2, Acbd7, Ace2, Acer1, Acer3, Acot1, Acot9, Acss1, Acss3, Adamts13, Adgrg7, Adra2a, Amdhd2, Arid3a, Asb9, Atad5, Atf7ip2, Atp23, Atp6v0d2, Atp7a, Atxn1, B4galt2, Bcdin3d, Bhmt, Brs3,
C10ORF107, C14ORF79, C16ORF78, C17ORF97, C19ORF18, C1ORF162, C1ORF194, C1ORF53, C1qtnf2, C2ORF81, C3, C3ORF30, C5ORF47, C6ORF201, C8g, C8ORF74, C9ORF152, Cabp2, Calml4, Ccdc12, Ccdc122, Ccdc182, Cd209b, Cd28, Cd7,
Cdc23, Cdkl3, Celf5, Cfap70, Ciao3, Cib3, Cldn22, Cldn8, Clec4n, Clip1, Cln6, Cmtm7, Commd1, Coro1a, Cox7a1, Cpxm2, Crygc, Csrp2, Cstf2t, Cuzd1, CXORF57, Cyp1b1, CYP3A7, CYP4A22, Diaph3,
Dpep1, Duoxa2, DUSP13, Dzip1l, Ecm2, Emcn, Ermap, Ern1, Erp27, Errfi1, Esco2, Etv1, Faf1, Faim, Fam151b, Fam162b, Fam20a, Fap, Fbp1, Fbxo48, Fbxo6, Fcamr, Fcmr, Fgf17, Fitm1,
Foxr1, Ftsj1, Gapdhs, Gata4, Gbp4, Gcat, Ggh, Ggt6, Gk, Gli2, Glrx2, Gpatch8, Gpr15, Gpr22, Grk1, Gxylt1, H2az2, Hal, Hdac9, Heyl, Hfe, Hoxb9, Hoxd4, Hpse, Htr7,
Hycc1, Ido2, Ifnb1, Il17rd, Il20, Il24, Il31ra, Irak4, Ism1, Isx, Itga5, Itgam, Itk, Itpripl1, Izumo1, Kcnk5, Kcnk6, Kctd21, Kif17, Kif3b, Klf10, Klhl28, Krt34, Krt39, Krt76,
Krt80, Lamc3, Larp4b, Larp7, Lcmt2, Lcn12, Lcn8, Lcp2, Llph, LOC100129520, Lox, Lpin3, Lrrc61, Lrrc66, Ly86, Mark2, Mettl22, Mfap4, Mid1, Miox, Mmp2, MMP23B, Mmrn1, Mocs3, Mpzl2,
Mrpl33, Mtmr2, Mtx1, Nans, Napepld, Nasp, Nckap1l, Nhej1, Nlrp3, Nmt2, Nppc, Nrn1l, Oc90, Oplah, Or13j1, OR1S1, Or4d5, Or51a7, Or52j3, Or56a4, Orc1, Osmr, Papss2, Pard3b, Pbx1,
Pcdhb15, Pi15, Pigh, Pkd1l3, Plag1, Plpp4, Podn, Polr1f, Polr2g, Pou4f2, Prdx4, Prkd3, Prokr2, Prx, Ptgr1, Pwwp2b, Qrfp, Rapgef3, Rasl12, Rbm28, Rbmx2, Rbpjl, Rlbp1, Rnase10, Rnf133,
Rpp40, Rptn, Rpusd4, S100a5, Sack1e, Samd8, Sash1, Sdr42e1, Sec14l3, Serpina10, Sf3b3, Sh2d4a, Slc15a2, Slc25a30, Slc25a45, Slc44a1, Slc4a11, Slco4c1, SLFN12L, Smo, Smpx, Smyd1, Snx7, Xdh, Sox30,
Sp6, Spata19, Sptlc3, Stag1, Stard8, Sult1b1, Sult2b1, Sycp1, Sycp2, Syngr4, Sytl4, Taar2, Tac1, Taf5l, Tbr1, Tert, Tesk2, Tex12, Tgm1, Thbs1, Tlr6, Tmem150b, Tmem247, Tmem37, Tnfrsf1a,
Tnfsf15, Tnfsf4, Trp53rkb, Trpm8, Tssk4, Ttc9b, Tubal3, Tuft1, Uba7, Ube2b, Ube2w, Umod, Usp1, Vegfc, Vnn1, Vwde, Wdr41, Xkr7, Xrcc2, Zbtb8b, Zcchc3, Zfp422, Zfpl1, ZNF14, ZNF567

Gene list: m1B part of the periaqueductal gray
